Organism: Homo sapiens
Source: DISEASES (Jensen lab), knowledge channel; confidence from 1 to 5

Genes annotated directly (1):
- ALAS2 (5'-aminolevulinate synthase 2): confidence 5, MedlinePlus

Term: sideroblastic anemia 1
A sideoblastic anemia that is characterized by the presence of microcytic hypochromic anemia and iron overload, and has material basis in X-linked inheritance of mutation in the ALAS2 gene that enocdes aminolevulinic acid synthase that catalyzes the first step in heme production.
Identifier: DOID:0060063
Synonyms: ANH1; congenital sideroblastic anaemia; Erythroid 5-Aminolevulinate Synthase Deficiency; Hereditary Iron-Loading Anemia; hereditary sideroblastic anemia; sex-linked hypochromic sideroblastic anemia
Parent terms: is a hypochromic microcytic anemia; is a X-linked recessive disease; is a sideroblastic anemia
